Compound: MG2+
Species: Homo sapiens
Database: DGIdb

Targets (13):
- GRIN2A (glutamate ionotropic receptor NMDA type subunit 2A): blocker; GuideToPharmacology
- GRIN2B (glutamate ionotropic receptor NMDA type subunit 2B): blocker; GuideToPharmacology
- GRIN2C (glutamate ionotropic receptor NMDA type subunit 2C): blocker; GuideToPharmacology
- GRIN2D (glutamate ionotropic receptor NMDA type subunit 2D): blocker; GuideToPharmacology
- KCNJ12 (potassium inwardly rectifying channel subfamily J member 12): inhibitor; GuideToPharmacology
- KCNJ14 (potassium inwardly rectifying channel subfamily J member 14): inhibitor; GuideToPharmacology
- KCNJ4 (potassium inwardly rectifying channel subfamily J member 4): blocker; GuideToPharmacology
- RYR1 (ryanodine receptor 1): inhibitor; GuideToPharmacology
- RYR2 (ryanodine receptor 2): inhibitor; GuideToPharmacology
- RYR3 (ryanodine receptor 3): inhibitor; GuideToPharmacology
- TRPM6 (transient receptor potential cation channel subfamily M member 6): activator, blocker; GuideToPharmacology
- TRPV5 (transient receptor potential cation channel subfamily V member 5): blocker; GuideToPharmacology
- TRPV6 (transient receptor potential cation channel subfamily V member 6): blocker; GuideToPharmacology
